GO term: lipopolysaccharide biosynthetic process
Species: Candida tropicalis MYA-3404
Database: Gene Ontology annotations
Description: The chemical reactions and pathways resulting in the formation of lipopolysaccharides, any of a group of related, structurally complex components of the outer membrane of Gram-negative bacteria.
Identifier: GO:0009103
Synonyms: lipopolysaccharide anabolism; lipopolysaccharide biosynthesis; lipopolysaccharide formation; lipopolysaccharide synthesis; LPS biosynthetic process
Parent terms: is a polysaccharide biosynthetic process; is a lipid biosynthetic process; is a lipopolysaccharide metabolic process; is a carbohydrate derivative biosynthetic process
Aspect: biological process
Evidence codes: IEA electronic annotation

Genes annotated directly (1):
- GCD1 (translation initiation factor eIF2B subunit gamma): acts upstream of or within, IEA
